# DUX

Organism: Mus musculus
Source: Enrichr library JASPAR PWM Mouse 2025
Set type: genes with a predicted binding motif of a transcription factor near the promoter
Resource: https://jaspar.elixir.no/

Genes (2499):
A1bg A2m A4gnt Aadac Aadacl2 Aadacl4 Aadat Aars1 Aarsd1 Aass Abca6 Abca8b Abca9 Abcb5 Abcc3 Abcg2 Abi2 Ablim2 Abra Abraxas2 Abtb3 Acad9 Acads Acbd7 Ace2
Ackr3 Acmsd Acot1 Acot4 Acot6 Acot9 Acox1 Acsl3 Acsm1 Actbl2 Actl6a Actl7a Actr10 Actr5 Actr6 Actrt1 Acyp2 Adad1 Adam20 Adam9 Adamts10 Adamts20 Adamts8 Adamtsl1 Adap2
Adarb2 Adck2 Adcyap1 Adgrg7 Adh7 Adi1 Adora3 Adpgk Adprhl1 Adra1b Adra2a Adrb2 Aebp2 Afm Afmid Aga Agbl2 Agbl4 Agk Agpat4 Agxt2 Ahi1 Ahnak Aicda Aimp1
Ak4 Ak8 Akap12 Akap3 Akap4 Aknad1 Akr1b1 Akr1b10 Akr1e1 Akt2 Alcam Aldh1a1 Aldh1b1 Aldh3b2 Aldh8a1 Alg2 Alkbh3 Alkbh5 Alkbh8 Alms1 Alpk2 Alyref Amelx Ampd3 Amtn
Anapc15 Ang Ank Ankra2 Ankrd34a Ankrd34c Ankrd37 Ankrd44 Ankrd6 Ankub1 Ano10 Ano3 Ano4 Anp32a Antxrl Anxa10 Anxa7 Aoc1 Ap1g1 Ap4s1 Apbb1ip Apbb3 Aplnr Apol7a Apom
Appbp2 Aqp9 Aqr Araf Arap1 Arf4 Arhgap29 Arhgap40 Arhgap6 Arhgef12 Arhgef25 Arhgef3 Arhgef7 Arid1a Arl11 Arl13a Arl14ep Arl14epl Arl8a Arl8b Armc2 Armcx3 Armcx5 Arsi Arsj
Arsk Art4 Artn Arx As3mt Asah2 Asb13 Asb4 Ascc2 Ascc3 Ascl3 Asdurf Asgr1 Asic1 Asic4 Asic5 Aspn Atat1 Atf6 Atf6b Atg13 Atg2a Atg4a Atp13a5 Atp2b1
Atp2b4 Atp5mc2 ATP5MGL Atp5mj Atp6v0a1 Atp6v0a2 Atp6v1g3 Aurka Aurkb Aven Avil Awat2 Axin2 Azin2 B3gat3 B3gnt2 B4galt7 B4gat1 Babam1 Bag3 Bag4 Banf2 Barhl1 Bbs4 Bbs7
Bcl10 Bcl2a1a Bcl2l13 Bcl2l15 Bdh2 Best1 Bex4 Bfar Bglap Bhlhe22 Bhmt Bin1 Blcap Blmh Bltp3b Bmp5 Bmx BOD1L2 BOLA2B Borcs6 Borcs7 Bpifa2 Bpifb3 Bpifb4 Bpnt1
Brcc3 Brd3 Bri3bp Brip1 Brix1 Brms1l Brs3 Bst2 Bsx Btbd8 Btla BTN3A1 Bub1 C1qtnf5 C1qtnf7 C1QTNF9B C1ra C3ar1 C8a Ca1 Cabcoco1 Cables1 Cabp2 Cabs1 Cacna1a
Cadps2 Calb1 CALML5 Capsl Capza1 Cpb1 Card6 Casp8 Casp9 Cass4 Catsperb Catsperh Catsperz Cblif Cbr1 Cbx1 Cbx2 Cbx5 Ccbe1 Ccdc124 Ccdc125 Ccdc154 Ccdc169 Ccdc170 Ccdc178
Ccdc190 Ccdc191 Ccdc196 Ccdc3 Ccdc32 Ccdc50 Ccdc59 Ccdc6 Ccdc70 Ccdc71l Ccdc73 Ccdc82 Ccdc91 Cckar Ccl11 CCL21 CCL23 Ccl28 Ccl7 Ccl8 Ccn5 Ccn6 Ccnb1ip1 Ccng2 Ccr1
Ccr5 Ccrl2 Cct2 Cd163 Cd1d1 Cd200r1 Cd209a Cd209b Cd247 Cd2bp2 Cd300lf Cd320 Cd38 Cd3d Cd4 Cd40lg Cd53 Cd5l Cd69 Cd70 Cd74 Cd79a Cd82 Cd83 Cdadc1
Cdc25a Cdc34 Cdc40 Cdc42se2 Cdc5l Cdc7 Cdcp2 Cdh12 Cdh19 Cdk12 Cdk14 Cdk4 Cdrt4 CDY2A CEACAM21 Cebpd Celf1 Cenpa Cenpl Cenpq Cep20 Cep85l Cers6 Ces1g CES2
Cfap144 Cfap251 Cfap52 Cfap91 Cfap96 Cflar Cgref1 Champ1 Chchd2l2 Chchd4 Chd1 Chek2 Chga Chgb Chi3l1 Chia1 Chordc1 Chpf2 Chrnb3 Chtf8 Cilp Cimip6 Cimip7 Cirbp Ciroz
Cited4 Ckap2l Ckap5 Cks1b Clasp1 Clca1 Clca2 Cldn10 CLDN34 Cldnd1 Clec10a Clec2d CLEC4C Clic5 Clint1 Clk4 Clta Cmas Cmc4 Cmpk1 Cmtm6 Cmtr1 Cnbp Cnep1r1 Cngb3
Cnih1 Cnih2 Cnrip1 Cntn3 CNTNAP3C Coa7 Cog6 Col25a1 Col3a1 Colec10 Cope Cops2 Cops8 Coq5 Coq7 Cort Cox17 Cox5b Cox6c Cox7a2 Cpa4 Cplane2 Cpne4 Cpvl Cpxcr1
Cpxm2 Crebzf Cripto Crisp1 Crisp2 Crisp3 Crppa Crtac1 Cryab Cryba4 Crygc Crygn Crygs Cs Csf2rb Csf3 Csk Cst3 Csta1 Cstf1 Cstf2 CT45A10 CTAGE9 Ctcfl Ctla4
Ctr9 Ctsc Ctsg Ctxn2 Cul5 Cwc22 Cwc25 Cwf19l2 Cxadr Cxcl10 Cxcl3 Cxcl9 Cxcr1 Cxxc1 Cyb5a Cyb5r1 Cybb Cylc1 CYP2A7 Cyp2e1 CYP2J2 Cyp2r1 CYP3A5 Cyp4b1 CYP4F12
CYP4F2 CYP4F8 Cyp4x1 Cyp7a1 Dab2 Dact3 Dapk3 Dars2 Daw1 Dbi Dbr1 Dbx1 Dbx2 Dcaf7 Dcbld1 Dcn Dcstamp Dct Dctd Dctn4 Dcun1d1 Ddah1 Ddc Ddi1 Ddit3
Ddit4l Ddo Ddr2 Ddx11 Ddx39a Ddx49 Ddx52 Defa6 DEFB105B DEFB110 DEFB113 DEFB116 DEFB118 DEFB124 DEFB125 DEFB128 DEFB130B DEFB132 DEFB136 DEFB4B Denr Depdc1a Depdc1b Derl1 Derpc
Dgke Dhdds Dhps Dhrs13 Dhrs7 Dhrs7c Dhx29 Dhx36 Diaph2 Dip2c Diras2 Dis3l2 Disp1 Dkc1 Dlc1 Dlg1 Dlst Dlx1 Dmac2 Dmd Dmtn Dmxl2 Dnah12 Dnah14 Dnah2
Dnah5 DNAH7 Dnai3 Dnajc5 Dnajc9 Dnm3 Dnmt3l Dnph1 Dock1 Dock2 Dpagt1 Dpep2 Dpf1 Dph5 Dph7 Dppa2 Dppa4 Dpy19l3 Drp2 Drc2 Drd3 Drgx Dsc3 Dsg1a Dsg4
Dspp Dtd1 Dtd2 Dtna Dtx1 Duox1 Dusp10 Dusp11 Dusp12 Dync1h1 Dync1i1 Dynlrb1 DYNLT2 Dysf E2f2 Ear3 Ebag9 Ebi3 Ebpl Echdc2 Echdc3 Eci2 Ecm2 Eda Eda2r
Eef1akmt1 Eepd1 Efcab10 Efcab5 Efl1 Efna4 Egflam Ehbp1 Eif1ax Eif2b1 Eif3l Eif4a2 Eif4a3 Eif5a2 Elovl3 Emc2 Emc3 Eml2 Enam Engase Eno1 Entpd4 EOLA2 Eomes Epcip
Epgn Eppin Eps15 Eps8 Epsti1 Epx Ercc6l Ereg Erfe Erich2 Ermap Ermard Ermn Erp27 ERVFRD-1 Esm1 Esr1 Esrrg Etfbkmt Etnk2 Etnppl Eva1a Evi5l Exo1 Exoc3l2
Exoc7 Exosc4 Eya3 F12 Trf F5 Fa2h Fabp2 Fabp4 Fabp9 Faf1 Faim Fam117b Fam133b Fam13c Fam151a Fam168a Fam170a Fam171b Fam181a Fam186a Fam187a Fam204a Fam216b Fam221a
Fam237b Fam32a Fam3a Fam50b Fam53a Fam81a FAM90A19 FAM9B Fancd2 Fanci Fancm Fastkd3 Fate1 Faxdc2 Fbf1 Fbln7 Fbxl12 Fbxl15 Fbxl2 Fbxo34 Fbxo43 Fbxw20 Fcamr Fcer1a Fcer2a
FCGR2C Fcrla Fcrl1 Fcrlb Fdxacb1 Fer1l6 Fgb Fgd3 Fgf1 Fgf10 Fgf15 Fgf20 Fgfbp1 Flg Fgfr1 Fgl1 Fhip1a Fitm1 Fkbp9 Fmnl2 Fmnl3 Fmo4 Fmod Fndc7 Folh1 Fos Foxd4
Foxl2 Foxn4 Foxred1 Fpgt FPGT-TNNI3K Fpr2 Frat1 Frmd5 Frmd7 Frrs1 Fscn3 Fsd2 Fshb FTL Fto Fuca2 Fyco1 Fyn Fyttd1 Fzd2 G2e3 G6pc1 Gabarapl2 Gabrg1 Gabrg2
Gabrr3 Gad2 Gal3st3 Gal3st4 Galk2 Galm Galnt17 Galntl6 Galp Galr2 Gap43 Garin1b Garin2 Gas2l2 Gas2l3 Gata4 Gatc Gatm Gc Gbp2 Gbp4 Gca Gcn1 Gcnt3 Gcnt4
Gdap1 Gdnf Gdpd4 Gemin6 Gimap1 Gimap4 Gimap5 Gins1 Gipc2 Gja5 Gjb6 Gjc3 Gjd3 Gje1 Gkn1 Glipr1l1 Glipr1l2 Glmn Glod5 Gltpd2 Glyatl3 Gm14569 Gml Gmnn Gna15
Gnai3 Gng3 Gngt1 Gnpda2 Gnpnat1 GOLGA8G Golph3l Golt1a Gorab Gosr2 Gp1ba Gp2 Gp5 Gpam Gpatch2 Gpc6 Gphb5 Gpnmb Gpr107 Gpr149 Gpr15 Gpr158 Gpr160 Gpr22 Gpr34
Gpr52 Gpr55 Gpr6 Gpr65 Gpr75 GPR75-ASB3 Gprasp1 Gprc5d Gprc6a Gprin1 Gpx3 Gramd1c Greb1 Grem2 Grid2 Grin3b Gripap1 Grm5 Grpel2 Gsdmc Gspt2 Gsta5 Gstm2 Gsto2 Gstp1
Gsx2 Gtf2a2 Gtf2b Gtf2h1 Gtf2h3 Gtf3a Gtf3c5 Gtsf1 Gucy2c Gucy2f Gxylt1 Gyg1 Gzf1 Gzmb Gzmk H2ab2 H2al3 H2ap H2bc13 H2BW1 H3Y2 H4C15 Hacd3 Hacl2 Hapln2
Hat1 Haus2 Haus3 Havcr1 Hbq1a Hbs1l Hccs Hcfc2 Hck Hcn1 Heatr6 Hectd3 Hemgn Henmt1 Heph Hephl1 Hesx1 Hjurp HLA-DQB2 Hmgb3 Hmgxb4 Hmmr Hmx3 Hnmt Hnrnpm
Hook2 Hoxa1 Hoxa2 Hoxd9 Hp1bp3 Hpgds Hps5 Hps6 Hpse Hpse2 Hs3st1 Hsbp1l1 Hsd17b13 Hsd17b4 Hsd17b7 Hsd3b1 HSFY1 Hsp90aa1 Hspbap1 Htr1f Htr2b Htr3b Hyal4 Hydin Iapp
Iars1 Ibsp Icam4 Icos Idi1 Idi2 Ids Ifi211 Ifit1bl2 Ifit2 Ifna7 Ifnk Ift122 Ift43 Ift56 Ift57 Ift88 Igbp1 Igfbp2 Igip Igsf11 Igsf6 Ikbkg Il12rb2 Il17f
Il17rd Il18 Il18bp Il18rap Il1r1 Il1rap Il1rl1 Il3 Il31 Il36g Il5 Il6 Impa1 Impg1 Ing3 Inhca Inpp4a INS Insig2 Ints10 Ipo7 Iqcf1 Iqcf6 Iqcg Ireb2
Irf4 Irf7 Isca1 Isg15 Isl1 Islr Islr2 Ist1 ISY1-RAB43 Itga10 Itga6 Itgad Itgae Itgax Itgb1bp1 Itgb1bp2 Itgb6 Itgbl1 Itih2 Itm2c Itpr1 Ivns1abp Izumo3 Jagn1 Jakmip2
Jchain Jpt2 Jrkl Kantr Kars1 Kat2b Kazald1 Kbtbd4 Kbtbd6 Kcnc1 Kcnc3 Kcnj6 Kcnk1 Kcnk2 Kcnma1 Kcns1 Kcnu1 Kcnv2 Kctd1 Kctd14 Kdm4c Kdm5d Kera KHDC1L Khdc4
KIAA1143 KIAA2012 Kidins220 Kif15 Kif18a Kif4-ps Kifap3 KIR2DL4 Kiss1 Klb Klf18 Klhdc10 Klhl24 Klhl36 Klhl6 Klk1 Klk6 Klk8 Klk9 Klrb1 Klrc1 Klrd1 Klrk1 Knstrn Kprp
Krt39 Krt8 KRTAP10-11 Krtap11-1 KRTAP13-2 KRTAP13-3 Krtap15-1 Krtap24-1 Krtap3-1 Krtap3-3 KRTAP4-12 KRTAP4-3 KRTAP4-5 KRTAP5-11 Krtap8-1 Kti12 L3mbtl1 Lage3 Lama2 Lama4 Lamtor4 Lancl1 Lancl2 Lasp1 Lcn6
Lcp2 Lctl Leap2 Lect2 Lelp1 Leprot Lgals8 Lgi3 Lgsn Liat1 Limch1 Lin37 Lin54 Lipe Lipf Liph Lipk Lipm Lipt1 Lipt2 Lix1 Lmntd1 Lmntd2 Lmod3 Lnx1
Lnx2 LOC107987479 LOC112694756 LOC124905743 Lonp2 Lpar2 Lrcol1 Lrguk Lrif1 Lrig3 Lrp10 Lrp11 Lrrc10 Lrrc19 Lrrc27 Lrrc31 Lrrc3c Lrrc43 Lrrc47 Lrrc57 Lrrc59 Lrrc69 Lrrc74a Lrrc9 Lrrd1
Lrriq1 Lrriq3 Lrriq4 Lrrn3 Lrrtm2 Lrtm1 Lrtm3 Lsm1 Lsm10 Lsm8 Ltb Ltbp4 Lum Lvrn Ly6d Ly6l Ly9 Lyar Lyg1 Lyg2 Lypd5 Lyrm2 Lyrm9 Lyset Lyve1
Lyz1 Lztr1 Macc1 Magea10 Mageb16 Mageb18 Mageb5 Mageb6-ps MAGEC3 Maged2 Maip1 Map1s Map3k11 Map4k2 Map4k5 Mapkap1 Mapre2 Mapt Mark1 Mbd1 Mbd3l1 MBD3L5 Mbd4 Mbip Mcat
Mcemp1 Mcm9 Mcrip1 Mcrs1 Mctp2 Mcts1 Mdc1 Med15 Med24 Med27 Med7 Medag Meioc Meis1 Mest Metap1 Metap2 Metrnl Mettl15 Mettl25 Mfap5 Mfn1 Mgam Mgam2-ps Mgp
Mib1 Mical1 Micu3 Mier3 Mindy4 Mindy4b-ps Mitd1 Mki67 Mkln1 Mlf1 Mlip Mllt10 Mlycd Mmachc Mmp13 Mmp2 Mmp25 Mmp27 Mmp3 Mmp7 Mmp9 Mmut Mns1 Moap1 Mocos
Mogat1 Morc1 Mospd2 Mpeg1 Mpg Mpz Mpzl1 Mpzl3 Mrap2 Mrgprx1 Mro Mroh9 Mrpl30 Mrpl32 Mrpl35 Mrpl40 Mrpl41 Mrpl52 Mrps10 Mrps22 Mrps31 Mrps35 Mrps9 Mrs2 Ms4a1
Ms4a12 Ms4a14 MS4A4E MS4A6A Ms4a7 Msantd5 Msmb Mstn Mt4 Mterf2 Mtfmt Mtfr1 Mtfr2 Mtln Mtmr10 Mtmr2 Mtmr9 Mtnr1a Mtrex Mtrr Mttp Mtx2 Mtx3 Muc19 Mug2
Musk Mxi1 Mybl1 Mybl2 Mybpc1 Mycbp Myef2 Mylk3 Mylk4 Mynn Myo1e Myo5b Myorg Myot Myoz2 Myrfl Myzap Naa15 Nab2 Nampt Nanos2 Nat8 Nbas Ncapg2 Ncbp1
Nceh1 Ncr1 Ndel1 Ndst3 Ndst4 Ndufa9 Ndufab1 Ndufaf8 Ndufb1 Ndufb5 Ndufs3 Necap1 Nedd1 Nedd4l Nedd9 Nek9 Nemp2 Neto2 Neu4 Neurod6 Nfia Nfkbie Nhlh2 Nhlrc3 Nipsnap3a
Nkapd1 Nkiras2 Nkpd1 Nkx2-2 Nkx2-6 Nlgn1 Nlgn3 Nlrp14 Nlrp2 Nlrp4e Nlrp9b Nme1 Nme5 Nme8 Nme9 Nmnat2 Nmu Nol10 Nol12 Notch3 Noto Nova1 Nox3 Nox4 Nphs2
Npr2 Npy1r Nr1h4 Nr5a2 Nras Nrk Nsf Nsfl1c Nsun7 NT5C1B-RDH14 Nt5e Ntan1 Ntf3 Ntm Nts Nubpl Nucks1 Nudcd2 Nufip2 Nup160 Nup210 Nup43 Nup98 Nusap1 Nutf2
Nxf2 Nxpe4 Nxt1 Nxt2 Nyx Oas1b Oas3 Obp2b Ocstamp Odam Ogn Ogt Oip5 Olfm4 Olfml1 Olr1 Oma1 Omg Oprm1 Or10a2 Or10a3 Or10ad1 OR10AG1 Or10c1 Or10g6
Or10g9 OR10H2 OR10H3 OR10K1 Or10p1 Or10q1 Or10w1 Or10x1 Or10z1 Or11g2 Or11h7 Or13a1 Or13c3 OR13C8 Or13d1 OR13F1 Or13g1 OR14A2 OR14C36 Or14j1 OR1A2 Or1b1 Or1j1 Or1m1 Or1n1
OR2A1 Or2a14 OR2A2 Or2a25 OR2A4 Or2a5 Or2ag2 OR2AJ1 OR2AK2 OR2AP1 Or2at4 Or2b6 Or2d2 Or2f2 Or2h1 Or2i1 OR2J2 Or2l13 OR2L8 Or2t1 OR2T5 OR2T8 Or2w1 Or2w3 Or2y1
Or3a1 Or4a15 OR4A16 Or4a47 Or4b1 Or4c11 Or4c12 Or4c15 OR4C16 Or4c3 OR4C45 OR4C46 OR4C5 OR4C6 Or4d10 Or4d2 Or4d5 Or4d6 Or4e1 Or4e2 Or4f17 OR4F29 Or4f6 Or4k1 Or4k15
Or4k5 Or4n5 Or4p4 OR4X2 Or51a7 Or51b4 Or51b6 Or51e2 Or51f1 Or51f2 Or51i1 Or51q1 OR51T1 Or52a5 Or52b2 Or52b6 Or52e2 OR52E6 OR52I1 Or52k2 Or52m1 Or52n1 Or52n4 Or52n5 Or52p1
Or52r1 Or56a3 Or56a4 Or56b1 Or56b2 OR56B4 Or5a1 OR5A2 OR5AC2 Or5al1 Or5an1 Or5ap2 Or5ar1 OR5B2 Or5b3 Or5c1 Or5d14 Or5d16 Or5d18 Or5d3 OR5F1 OR5H15 Or5i1 OR5J2 OR5K2
Or5k3 OR5K4 OR5L1 OR5M1 Or5m11 Or5m3 Or5m8 Or5m9 OR5P2 OR5P3 OR5T2 OR5T3 Or5v1 OR5W2 Or6a2 Or6c3 Or6c6 Or6c65 Or6c70 Or6c74 Or6c75 Or6c76 Or6k2 Or6k3 Or6k6
Or6n1 OR7A17 OR7D4 OR7E24 OR7G1 OR7G2 OR7G3 Or8b12 Or8b3 Or8b4 Or8b8 Or8d1 Or8d2 OR8G3 OR8G5 OR8H3 Or8i2 Or8k1 Or8k3 OR8U1 Or8u3 Or9a4 Or9g4 OR9G9 OR9H1
Or9i1 Or9k2 Or9q1 Or9q2 Osbpl1a Osbpl7 Oser1 Osgepl1 Osr2 Ostn Otogl Otub2 Otud5 Oxgr1 P2rx3 P2ry12 P4ha2 Pabpc1l Pabpc6 Pafah2 Palld Paqr3 Pard3 Parp2 Parva
Pate4 Patj Patl1 Pax1 Pbdc1 Pbld1 Pcbd1 Pcbp2 Pcdh10 Pcdh17 Pcdha11 Pcdha12 Pcdha2 Pcdha4 Pcdha5 Pcdha8 Pcdha9 Pcdhac1 Pcdhb1 Pcdhb3 Pcdhb4 Pcdhb5 Pcdhb6 Pcdhb7 Pcdhb9
Pcdhga3 Pcdhga5 Pcdhga6 Pcdhga8 Pcdhgb4 Pcdhgb7 Pcdhgc3 Pck1 Pcmtd2 Pcsk1 Pdcd1lg2 Pdcd7 Pdcl3 Pde2a Pde4d Pde5a Pde6c Pdgfc Pdgfra Pdhx Pdzd2 Pdzk1 Pdzrn4 Pfas Pfkm
Pgap2 Pgbd5 Pgr Phc2 Phex Phf11 Phox2b Phyh Pi15 Pigu Pih1d1 Pik3cg Pik3ip1 Pipox Piwil1 Pkdcc Pkhd1 Pkig Pkmyt1 Pkp3 Pla2g4c Pla2g5 Plaat3 Plac8l1 Plagl1
Plek Plet1 Plin4 Plp1 Plp2 Plpp1 Plppr2 Plppr5 Plscr1 Plscr5 Plxdc2 Plxna2 Pm20d1 Pmch Pmel Pmfbp1 Pmp2 Pmpcb Pnliprp1 PNMA6F Pnpla8 Pnrc1 Poc1b Poc5 Poglut1
Pole2 Polg2 Poln Polr1d Polr1e Polr3b Popdc1 Popdc3 Pot1a Potefam1 Pou1f1 Pou2f3 Pou3f4 Pou6f2 Pp2d1 Ppbp Ppef1 Ppig Ppil1 Ppp1r15b PPP1R2B Ppp1r42 Ppp2r1b Ppp2r2b Ppp2r5c
Ppp6r2 PRAMEF7 Prima1 Prkcq Prkd1 Prl Prlr Prmt2 Prnp Prop1 Prox2 Prpf3 Prpf39 Prpf4b Prpf6 Prps1l1 Prr14 Prr15 PRR23B Prr9 Prss12 Prss2 Prss27 Prss35 Prss37
Prss38 Prss41 Prtg Psat1 Psma2 Psma5 Psma7 Psma8 Psmb1 Psmb8 Psmc3ip Psmd11 Psme1 Ptcra Ptger1 Ptgr2 Pth2r Ptpn18 Ptprr Ptpru Ptrh2 Ptrhd1 PWWP4 Pxdn Pxt1
Pzp2 Qrsl1 Qtrt2 Rab2a Rab34 Rab38 Rab3il1 Rab40c Rab43 Rab6a Rabac1 Rad17 Rad21l Rad51b Raet1e Ralyl Ranbp1 Ranbp3l Ranbp6 Rarb Rars1 Rasal3 Rasgef1c Rassf10 Rassf8
Rbbp5 Rbm7 RBMY1D Rcan1 Rcan2 Rcc1 Rcc2 Rchy1 Rcsd1 Rdh11 Rdh14 Rdh16 Rdx Redic1 Reep2 REG1A REG1B Rep15 Retn RFPL4AL1 Rfpl4b Rfwd3 Rfxank Rgs18 Rgs21
Rgs4 Rgs6 Rgsl1 Rhbdd2 Rhog Ric1 Rimbp2 RIMBP3C Rimkla Rimoc1 Rin3 Ring1 Riok3 Ripk2 Rit2 Rlig1 Rmdn1 Rmdn2 Rnase12 RNASE7 Rnase9 Rnaseh1 Rnf121 Rnf148 Rnf212b
Rnf222 Rnft2 Rnls Rnpc3 Robo2 Rogdi Rpgrip1 Rpgrip1l Rpl23a Rpl36 Rpl3l Rpl5 Rpl7l1 Rplp1 Rplp2 Rpp40 Rps13 Rps14 Rps23 Rps6ka5 Rps9 Rptn Rpusd3 Rrad Rraga
Rrh Rrp1b Rtf1 Rtn4ip1 Rtraf Rttn Runx1 Runx2 Runx3 Rxfp1 Rxrg S100a9 S100g S100z Sall2 Samd7 Samm50 Sap18 Saxo1 Saxo2 Saxo5 Saysd1 Sbds Sbsn Scamp2
Scamp3 Cd36 Scart1 Scfd1 Scg2 Scgb1a1 Schip1 Scml2 Scn10a Scn11a Scn1a Scn2a Scn2b Scn3a Scn4a Scn8a Scnn1b Scp2d1 Scrg1 Sdc4 Sdhaf1 Sdhaf3 Sdr16c5 Sec11c Sec14l2
Sec16b Sec23a Secisbp2l Sectm1b Seh1l Sel1l2 Sele Selenos Sema3a Sema3e Sema5a Sema6d Senp2 Sepsecs Septin14 Serbp1 Sergef SERPINA1 SERPINA3 Serpinb10 Serpinb12 Serpinb2 SERPINB3 Serpinb5 Serpinb6a
Serpinb9 Serpinc1 Serpine3 Sestd1 Setd6 Sez6 Sf3b1 Sfmbt2 Sfpq Sft2d1 SFTPA2 Sftpd Sfxn4 Sgcg Sgf29 Sgk1 Sgpp2 Sh2d1b1 Sh2d4b Sh2d7 Sh3bgrl Sh3bp4 Sh3rf1 Shcbp1 Shcbp1l
Shld3 Shroom3 Siah3 Siglecl1 Simc1 Sirpb1a Sirt4 Six6 Skic3 Slamf6 Slc10a2 Slc12a8 Slc16a12 Slc17a6 Slc18b1 Slc19a1 Slc1a4 Slc1a7 Slc20a2 Slc22a13 Slc22a6 SLC22A9 Gda Slc25a31 Slc25a46
Slc25a5 Slc26a2 Slc26a3 Slc26a8 Slc28a1 Slc28a2 Slc2a2 Slc30a6 Slc30a8 Slc31a2 Slc35a4 Slc35d2 SLC35E2B Slc35h1 Slc38a1 Slc38a11 Slc39a10 Slc39a2 Slc3a2 Slc48a1 Slc52a3 Slc5a1 Slc5a12 SLC60A2 Slc6a19
Slc6a2 Slc71a2 Slc7a2 Slc8b1 Slc9a1 Slc9a7 Slc9a9 Slc9b1 SLCO1A2 SLCO1B1 Slco1c1 SLCO6A1 SLFN12L Slfn14 Slit3 Slitrk6 Slpi Sltm Smarcal1 Smco3 SMIM10L2B Smim23 Smim31 Smim35 Smim43
Smim45 Smim9 Smn1 Smox Smpdl3a Smpx Smtnl1 Smu1 Snap25 Snf8 Snn Snrpb2 Snrpd2 Snx16 Snx2 Snx32 Snx7 Soat1 Socs4 Sox6 Sp8 Spag11a Spag5 Spag6 Spam1
Sparcl1 Spata17 Spata24 SPATA31F1 Spata31g1 Spata31h1 Spata45 Spata6 Spats2 Spats2l Spc24 Spcs2 Spcs3 Spef2 Spem3 Spg11 Spg7 Spice1 Spidr SPIN2B Spink1 Spink13 Spink14 Spink2 Spink5
SPINK9 Spint4 Spmap2l Spmip2 Spns3 Spop Spring1 Spryd3 Spta1 Sptlc3 Sptssb Spx Spz1 Srek1ip1 Srfbp1 Srp54a Srpk2 Ssc4d Sspn Ssrp1 Sst Sstr1 SSX4B St8sia3 Stap1
Stap2 Stard3nl Stard8 Steap3 Stip1 Stk24 Stk26 Stmn2 Stn1 Ston2 Stradb Strit1 Stx19 Styx Sub1 Suclg1 Sucnr1 Sulf1 Sult1b1 Sult2a1 Sult6b1 Susd6 Swi5 Swsap1 Sycp3
Syn2 Sync Syndig1 Synrg Syp Syt1 Syt4 Sytl5 Taar2 TAAR8 Tab1 Tac4 Tacc1 Taco1 Tacstd2 Taf13 Taf1d Taf9 Tamm41 TAS2R10 TAS2R13 Tas2r139 TAS2R14 Tas2r142-ps5 Tas2r146-ps1
TAS2R3 TAS2R4 TAS2R60 TAS2R7 Tbc1d1 Tbc1d22b Tbc1d30 Tbcel Tbl2 Tbp Tceanc Tcerg1 Tcf7l2 Tchh TCL1B TCP10L Tcp11l1 Tdg Tdo2 Tdrd9 Tecta Tefm Tekt1 Ten1 Tenm4
Tent5d Tepsin Terf2ip Tes Tesk1 Tespa1 Tex11 Tex13d Tex19.1 Tex47 Tfec Tfpi2 Tgfbr3l Tgm5 Tgm6 Tgm7 Thap2 Thbs1 Them4 Them5 Thoc2 Thtpa Thumpd1 Thumpd2 Tiam2
Tigd2 Timd4 Timm10 Timm10b Timm17a Timm44 Timm9 Tinf2 Tk2 Tlcd4 Tle2 Tln2 Tlr1 Tlr7 Tm2d2 Tm4sf20 Tm9sf4 Tmbim1 Tmc1 Tmco5a Tmco6 Tmed5 Tmeff2 Tmem119 Tmem126b
Tmem163 Tmem167 Tmem217b Tmem221 Tmem225 Tmem232 Tmem236 Tmem260 Tmem33 Tmem35b Tmem40 Tmem62 Tmem63a Tmem69 Tmem70 Tmem71 Tmem81 Tmem86b Tmem92 Tmem94 Tmigd3 Tmpo Tmprss11d Tmprss11f Tmprss5
Tmprss7 Tmt1a Tmx2 Tnfrsf14 Tnfrsf21 Tnfsf13b Tnfsf18 Tnmd Tnn Tnr Tns4 Tollip Tomm20l Tomm7 Top2a Top3b Tpm2 Tpm4 Tpo Tpp2 Tpr Tpst2 Traf5 Trak2 Trappc12
Trappc13 Trappc3l Trappc5 Treml2 Trhr Triap1 Trim13 Trim15 Trim24 Trim26 Trim28 Trim38 Trim43b Trim44 Trim45 Trim5 Trim71 Trit1 Trmt10a Trmt2a Trmt5 Trp53rkb Trpm8 Trpv2 Trpv6
Tsbp1 Tshb Tshz1 Tslp Tspan32 Tspan8 Tspo Tspyl4 Tsr2 Tstd2 Ttc23 Ttc28 Ttc36 Ttf2 Tti2 Ttr TUBA3C Tubgcp5 Tut1 Twnk Txk Txlnb Txndc8 Tysnd1 Tyw1
Ubap1 Ubap1l Ube2d2a Ube2d3 Ube2e2 UBE2L5 Ube2z Ubl4a Ubqlnl Ubxn11 Ubxn7 Ucma Ugt1a1 Ugt1a6a Ugt1a7c Ugt2a1 Umod Unc45b Unc80 Unc93a Uncx Upk1b Upp1 Uqcc4 Uqcrq
Urad Ush2a Usp18 Usp2 Usp25 Usp33 Usp39 Usp4 Usp6nl Utp11 UTP14C Utp15 Utp23 Utp4 Utp6 Uxt Vbp1 Vdr Veph1 Vgll3 Vipas39 Virma Vma21 VN1R4 VN1R5
Vpreb1a Vps33a Vps72 Vsig1 Vsig10 Vsig2 Vta1 Vwa5a Vwa5b1 Vwc2l Vxn Wasf1 Wdr17 Wdr24 Wdr38 Wdr45 Wdr46 Wdr54 Wdr5b Wdr70 Wdr74 Wdtc1 WFDC10A Wipf3 Wtap
Xcl1 Xirp2 Xkrx XNDC1N Xpnpep2 Rad51 Xrcc4 Xrcc5 Xrn1 YAE1 Ydjc Yipf7 Yod1 Ypel1 Zbbx Zbtb11 Zbtb24 Zbtb32 Zbtb49 Zc3h13 Zc3h4 Zc3hc1 Zcchc10 Zdhhc6 Zfp1
Zfp202 Zfp212 Zfp239 Zfp260 Zfp281 Zfp329 Zfp346 Zfp354a Zfp37 Zfp382 Zfp521 Zfp532 Zfp536 Zfp57 Zfp598 Zfp609 Zfp638 Zfp655 Zfp661 Zfp692 Zfp711 Zfp768 Zfp775 Zfp786 Zfp800
Zfp82 Zic3 Zmat2 ZNF180 ZNF226 ZNF233 ZNF334 ZNF34 ZNF429 ZNF446 ZNF519 ZNF558 ZNF561 ZNF582 ZNF606 ZNF724 ZNF780A ZNF791 ZNF845 ZNF892 ZNG1F Zwint
